Organism: Macaca mulatta
Source: Gene Ontology annotations
Aspect: molecular function
Evidence codes: IBA biological aspect of ancestor; IEA electronic annotation

Genes annotated directly (3):
- NPR1: enables, IEA
- NPR2: enables, IEA; IBA
- NPR3: enables, IBA; IEA

GO term: natriuretic peptide receptor activity
Combining with a natriuretic peptide and transmitting the signal to initiate a change in cell activity.
Identifier: GO:0016941
Parent terms: is a peptide receptor activity
